# DNA ligase activity

Organism: Sus scrofa
Source: Gene Ontology annotations
Aspect: molecular function
Evidence codes: IEA electronic annotation

Catalysis of the formation of a phosphodiester bond between the 3'-hydroxyl group at the end of one DNA chain and the 5'-phosphate group at the end of another. This reaction requires an energy source such as ATP or NAD+.

Genes annotated directly (3):
- LIG1 (DNA ligase 1): enables, IEA
- LIG3 (DNA ligase 3): enables, IEA
- LIG4 (DNA ligase 4): enables, IEA

Identifier: GO:0003909
Parent terms: is a ligase activity, forming phosphoric ester bonds; is a catalytic activity, acting on DNA
Child terms with annotated genes: DNA ligase (ATP) activity (3)
